L3MBTL2 (Homo sapiens): relations recorded in curated interaction databases

L3MBTL2 interacts with ACLY (IntAct/BioGRID) [PMID 24981860]; ADNP (BioGRID) [PMID 24981860]; AMOTL2 (IntAct/BioGRID) [PMID 32296183]; ASB6 (IntAct/BioGRID) [PMID 28514442, 33961781]; ATXN10 (IntAct/BioGRID) [PMID 24981860]; BAP1 (BioGRID) [PMID 26437366]; BCOR (BioGRID) [PMID 24981860]; BCORL1 (BioGRID) [PMID 24981860]; BEND7 (IntAct/BioGRID) [PMID 26871637, 32296183]; BIVM (IntAct/BioGRID) [PMID 32296183]; BMI1 (BioGRID) [PMID 24981860]; CARD9 (IntAct/BioGRID) [PMID 32296183]; CBX1 (IntAct/BioGRID) [PMID 24981860, 26496610, 27705803]; CBX3 (IntAct/BioGRID) [PMID 17540172, 21596310, 24981860, 27705803, 33961781]; CCDC106 (IntAct/BioGRID) [PMID 32296183]; CCDC33 (BioGRID) [PMID 32296183]; CCND1 (BioGRID) [PMID 21654808]; CCT2 (IntAct/BioGRID) [PMID 27705803]; CCT3 (IntAct/BioGRID) [PMID 27705803]; CCT4 (IntAct/BioGRID) [PMID 27705803]; CCT5 (IntAct/BioGRID) [PMID 27705803]; CCT6A (IntAct/BioGRID) [PMID 27705803]; CCT7 (IntAct/BioGRID) [PMID 27705803]; CCT8 (IntAct/BioGRID) [PMID 27705803]; CDH19 (BioGRID) [PMID 28514442, 33961781].
L3MBTL2 interacts with CEP76 (IntAct/BioGRID) [PMID 32296183]; CHAMP1 (IntAct/BioGRID) [PMID 24981860]; CIC (BioGRID) [PMID 29844126]; CIZ1 (IntAct/BioGRID) [PMID 28514442, 33961781]; COMMD4 (IntAct/BioGRID) [PMID 27705803]; CRYBG2 (BioGRID) [PMID 33961781]; CUL7 (BioGRID) [PMID 31343991]; DNAJA2 (BioGRID) [PMID 33957083]; DNAJB1 (BioGRID) [PMID 33957083]; DNAJB4 (BioGRID) [PMID 33957083]; DNAJB5 (BioGRID) [PMID 33957083]; DNAJB7 (BioGRID) [PMID 33957083]; DNAJC5 (IntAct/BioGRID) [PMID 29997244]; DNAJC7 (BioGRID) [PMID 33957083]; E2F3 (IntAct/DIP) [PMID 17517653]; E2F6 (IntAct/BioGRID) [PMID 21596310, 24981860, 26186194, 27705803, 28514442, 33961781]; EFHC2 (IntAct/BioGRID) [PMID 32296183]; EIF4ENIF1 (IntAct/BioGRID) [PMID 32296183]; ELF1 (IntAct/BioGRID) [PMID 35140242]; ELF2 (IntAct/BioGRID) [PMID 35140242]; ELF4 (IntAct/BioGRID) [PMID 35140242]; ELK3 (IntAct/BioGRID) [PMID 35140242]; EPHA1 (IntAct) [PMID 31413325]; ETV3 (IntAct/BioGRID) [PMID 35140242]; FAM217B (IntAct/BioGRID) [PMID 32296183].
L3MBTL2 interacts with FBRS (BioGRID) [PMID 24981860]; FEV (IntAct/BioGRID) [PMID 35140242]; FOXJ2 (IntAct/BioGRID) [PMID 25609649]; FOXR1 (IntAct/BioGRID) [PMID 25609649]; FTL (BioGRID) [PMID 33961781]; GAS8 (IntAct/BioGRID) [PMID 32296183]; GATAD2B (IntAct/BioGRID) [PMID 28514442]; GKAP1 (IntAct/BioGRID) [PMID 32296183]; GOLGA2 (IntAct/BioGRID) [PMID 32296183]; GPRASP3 (IntAct/BioGRID) [PMID 32296183]; GRHL1 (IntAct) [PMID 35013237]; H3-3A (BioGRID) [PMID 36089195]; H3-3B (BioGRID) [PMID 36089195]; H3-4 (BioGRID) [PMID 21596310]; H3C1 (BioGRID) [PMID 24369422, 36089195]; H3C10 (BioGRID) [PMID 24369422, 36089195]; H3C11 (BioGRID) [PMID 24369422, 36089195]; H3C12 (BioGRID) [PMID 24369422, 36089195]; H3C2 (BioGRID) [PMID 24369422, 36089195]; H3C3 (BioGRID) [PMID 24369422, 36089195]; H3C4 (BioGRID) [PMID 24369422, 36089195]; H3C6 (BioGRID) [PMID 24369422, 36089195]; H3C7 (BioGRID) [PMID 24369422, 36089195]; H3C8 (BioGRID) [PMID 24369422, 36089195]; H4C1 (BioGRID) [PMID 20385135, 21596310, 24369422, 30804502].
L3MBTL2 interacts with H4C11 (BioGRID) [PMID 20385135, 21596310, 24369422, 30804502]; H4C12 (BioGRID) [PMID 20385135, 21596310, 24369422, 30804502]; H4C13 (BioGRID) [PMID 20385135, 21596310, 24369422, 30804502]; H4C14 (BioGRID) [PMID 20385135, 21596310, 24369422, 30804502]; H4C15 (BioGRID) [PMID 20385135, 21596310, 24369422, 30804502]; H4C16 (BioGRID) [PMID 20385135, 21596310, 24369422, 30804502]; H4C2 (BioGRID) [PMID 20385135, 21596310, 24369422, 30804502]; H4C3 (BioGRID) [PMID 20385135, 21596310, 24369422, 30804502]; H4C4 (BioGRID) [PMID 20385135, 21596310, 24369422, 30804502]; H4C5 (BioGRID) [PMID 20385135, 21596310, 24369422, 30804502]; H4C6 (BioGRID) [PMID 20385135, 21596310, 24369422, 30804502]; H4C8 (BioGRID) [PMID 20385135, 21596310, 24369422, 30804502]; H4C9 (BioGRID) [PMID 20385135, 21596310, 24369422, 30804502]; HDAC1 (IntAct/BioGRID) [PMID 27705803, 28514442, 33961781, 34709266]; HDAC2 (IntAct/BioGRID) [PMID 27705803, 28514442, 33961781]; HDAC3 (IntAct/BioGRID) [PMID 20385135]; HNF4A (IntAct/BioGRID) [PMID 35140242]; HSD17B14 (BioGRID) [PMID 33961781]; HSF2BP (IntAct/BioGRID) [PMID 32296183]; HSPB2 (BioGRID) [PMID 33961781]; IKBIP (BioGRID) [PMID 33961781]; IRF1 (IntAct/BioGRID) [PMID 35140242]; ITPR2 (IntAct/BioGRID) [PMID 28514442, 33961781]; ITPR3 (IntAct/BioGRID) [PMID 28514442, 33961781]; ITPRID2 (IntAct/BioGRID) [PMID 28514442, 33961781].
L3MBTL2 interacts with KANSL1 (BioGRID) [PMID 24981860]; KANSL2 (BioGRID) [PMID 24981860]; KANSL3 (BioGRID) [PMID 24981860]; KBTBD7 (IntAct/BioGRID) [PMID 28514442, 33961781]; KDM2B (BioGRID) [PMID 24981860]; KIF14 (BioGRID) [PMID 31586073]; KLF12 (IntAct/BioGRID) [PMID 35140242]; KLF15 (IntAct/BioGRID) [PMID 35140242]; KLF16 (IntAct/BioGRID) [PMID 35140242]; KLF3 (IntAct/BioGRID) [PMID 35140242]; KLF8 (IntAct/BioGRID) [PMID 35140242]; KMT5A (IntAct/BioGRID) [PMID 24981860]; LATS1 (BioGRID) [PMID 35941108]; LHX1 (IntAct/BioGRID) [PMID 35140242]; LHX2 (IntAct/BioGRID) [PMID 35140242]; LHX3 (IntAct/BioGRID) [PMID 35140242]; LHX4 (IntAct/BioGRID) [PMID 35140242]; LIN54 (IntAct/BioGRID) [PMID 27705803, 28514442, 33961781]; LNX2 (IntAct/BioGRID) [PMID 27107012]; LOXL2 (BioGRID) [PMID 31409639]; LRIF1 (BioGRID) [PMID 24981860]; MAD2L1 (BioGRID) [PMID 33961781]; MAX (IntAct/BioGRID) [PMID 24981860, 25609649, 27705803, 29028833, 33961781]; MBD3 (IntAct/BioGRID) [PMID 28514442, 33961781]; MEAF6 (IntAct/BioGRID/HPRD) [PMID 16189514, 32296183, 33961781].
L3MBTL2 interacts with MEOX1 (IntAct/BioGRID) [PMID 32296183]; MGA (IntAct/BioGRID) [PMID 24981860, 27705803, 28514442, 33961781]; MIER2 (IntAct/BioGRID) [PMID 26186194, 28514442, 33961781]; MPP3 (IntAct/BioGRID) [PMID 21988832]; MRFAP1 (BioGRID) [PMID 33961781]; MTA1 (IntAct/BioGRID) [PMID 28514442, 33961781]; MTA2 (IntAct/BioGRID) [PMID 28514442, 33961781]; MXD1 (BioGRID) [PMID 29028833]; MYB (IntAct/BioGRID) [PMID 35140242]; MYC (IntAct/BioGRID) [PMID 29467282, 30415952, 35140242]; MYO19 (IntAct/BioGRID) [PMID 26496610]; NAA40 (BioGRID) [PMID 33916271]; NFIC (IntAct/BioGRID) [PMID 35140242]; NFIX (IntAct/BioGRID) [PMID 35140242]; NFYC (IntAct/BioGRID) [PMID 35140242]; NHLH1 (IntAct/BioGRID) [PMID 35140242]; NIN (BioGRID) [PMID 28718761]; NRF1 (IntAct/BioGRID) [PMID 32296183]; NUP43 (BioGRID) [PMID 37689310]; PAICS (IntAct/BioGRID) [PMID 25416956, 26871637]; PCGF1 (BioGRID) [PMID 24981860]; PCGF2 (BioGRID) [PMID 24981860]; PCGF3 (BioGRID) [PMID 24981860]; PCGF5 (BioGRID) [PMID 24981860]; PCGF6 (IntAct/BioGRID) [PMID 21596310, 22325352, 24981860, 27705803, 28514442, 33961781].
L3MBTL2 interacts with PFDN2 (IntAct/BioGRID) [PMID 27705803]; PFDN5 (IntAct/BioGRID) [PMID 27705803]; PHC1 (BioGRID) [PMID 24981860]; PHF10 (IntAct/BioGRID/HPRD) [PMID 16189514, 25416956, 32296183]; PHF21A (BioGRID) [PMID 34709266]; PIAS1 (BioGRID) [PMID 24369422]; PIAS4 (BioGRID) [PMID 33961781]; PICK1 (IntAct/BioGRID) [PMID 32296183]; PIPSL (BioGRID) [PMID 33961781]; POGZ (BioGRID) [PMID 24981860]; POLR2C (BioGRID) [PMID 34079125]; POU6F2 (IntAct/BioGRID) [PMID 32296183]; PRKAR1B (IntAct/BioGRID) [PMID 32296183]; PRMT1 (BioGRID) [PMID 34728620]; PSMC3 (IntAct/BioGRID) [PMID 26186194, 28514442, 33961781]; PSME3 (IntAct/BioGRID) [PMID 26186194, 28514442, 33961781]; RB1 (BioGRID) [PMID 17540172]; RBAK (IntAct/BioGRID) [PMID 32296183]; RBPJ (IntAct/BioGRID) [PMID 25609649, 36129980]; RCOR1 (BioGRID) [PMID 34709266]; REL (IntAct/BioGRID) [PMID 32296183]; RERE (BioGRID) [PMID 24981860]; RHOBTB2 (BioGRID) [PMID 31871319]; RING1 (IntAct/BioGRID) [PMID 24981860, 27705803, 28514442, 33961781]; RNF2 (IntAct/BioGRID) [PMID 21596310, 22325352, 24457600, 24981860, 27705803, 28514442 and 2 more].
L3MBTL2 interacts with RNF4 (BioGRID) [PMID 33961781]; RYBP (IntAct/BioGRID) [PMID 22325352, 24981860, 26186194, 27705803, 28514442, 33961781]; S100A7 (IntAct/BioGRID) [PMID 27705803]; SERPINF1 (IntAct/BioGRID) [PMID 28514442, 33961781]; SMARCAD1 (BioGRID) [PMID 21549307]; SPANXN2 (BioGRID) [PMID 33961781]; SPRR1B (IntAct/BioGRID) [PMID 27705803]; SSUH2 (IntAct/BioGRID) [PMID 32296183]; STAC3 (IntAct/BioGRID) [PMID 25416956, 26871637]; STAM2 (IntAct/BioGRID/HPRD) [PMID 16189514, 32296183]; SUV39H1 (IntAct/BioGRID) [PMID 24981860]; TADA3 (IntAct/BioGRID) [PMID 27705803]; TAX1BP1 (IntAct/BioGRID) [PMID 32296183]; TBC1D9B (IntAct/BioGRID) [PMID 25416956, 32296183]; TCP1 (IntAct/BioGRID) [PMID 27705803]; TEKT1 (IntAct/BioGRID) [PMID 32296183]; TFDP1 (IntAct/BioGRID) [PMID 24981860, 27705803, 28514442, 33961781]; TFDP2 (IntAct/BioGRID) [PMID 24981860, 28514442, 33961781]; THAP1 (IntAct/BioGRID) [PMID 32296183]; THAP11 (BioGRID) [PMID 32296183]; TIPARP (BioGRID) [PMID 35439318]; TLE5 (IntAct/BioGRID) [PMID 25416956, 27107012]; TLX3 (IntAct/BioGRID) [PMID 35140242]; TNNI1 (IntAct/BioGRID) [PMID 32296183]; TRIM25 (BioGRID) [PMID 29117863].
L3MBTL2 interacts with TRIM42 (IntAct/BioGRID) [PMID 25416956]; TRIM50 (IntAct/BioGRID) [PMID 32296183]; TRIM52 (BioGRID) [PMID 33961781]; TSPYL1 (BioGRID) [PMID 32296183]; UBE2O (IntAct/BioGRID) [PMID 28514442, 33961781]; VPS33A (BioGRID) [PMID 29778605]; VTN (IntAct/BioGRID) [PMID 24981860]; WDR5 (IntAct/BioGRID) [PMID 24981860, 26186194, 27705803, 28514442, 33961781]; XPO1 (BioGRID) [PMID 26673895]; YAF2 (IntAct/BioGRID) [PMID 22325352, 24981860, 27705803, 28514442, 33961781]; YY1 (IntAct/BioGRID) [PMID 35140242]; ZBTB26 (IntAct/BioGRID) [PMID 32296183]; ZBTB48 (IntAct/BioGRID) [PMID 32296183]; ZFP36 (BioGRID) [PMID 29395067]; ZFP64 (IntAct/BioGRID) [PMID 26871637]; ZFY (IntAct/BioGRID) [PMID 26871637, 32296183]; ZMYM2 (BioGRID) [PMID 32891193]; ZMYND11 (BioGRID) [PMID 35705031]; ZNF296 (IntAct/BioGRID) [PMID 28514442, 33961781]; ZNF460 (BioGRID) [PMID 33961781]; ZNF467 (IntAct/BioGRID) [PMID 32296183]; ZNF829 (IntAct/BioGRID) [PMID 32296183]; ZRANB1 (BioGRID) [PMID 35944360].
L3MBTL2 is in a complex with E2F6 (CORUM) [PMID 12004135]; EHMT1 (CORUM) [PMID 12004135]; EHMT2 (CORUM) [PMID 12004135]; GJB3 (CORUM) [PMID 12004135]; MAX (CORUM) [PMID 12004135]; MGA (CORUM) [PMID 12004135]; PCGF6 (CORUM) [PMID 12004135]; RING1 (CORUM) [PMID 12004135]; RNF2 (CORUM) [PMID 12004135]; TFDP1 (CORUM) [PMID 12004135]; YAF2 (CORUM) [PMID 12004135].